Organism: Homo sapiens
Source: Enrichr library PFOCR Pathways 2023
Set type: genes read from a pathway figure of a published paper
Resource: https://pfocr.wikipathways.org/

Genes (49):
ADA AKT2 AR AURKA AXL BCL2 CA9 CAR9 CASP3 CAT CDK2 CHEK2 DPYD EDNRA EGFR ELANE EP300 EZH2 FGFR2 FHIT FLT3 HPGD KDR KIT MARS1
MDM2 MET MME MMP2 MPO MTOR PGR PIK3CA PPARG PRKCA PTGS2 PTK2B RET SETD2 SLC6A4 SRC TERT TNF TTR TYMP TYMS VDR VEGFA VHL

Gene set: PMC7048923 F6
Study: PMC7048923
